Helsmoortel-Van Der Aa syndrome
Homo sapiens, Alliance of Genome Resources disease annotations

An autosomal dominant intellectual developmental disorder that has material basis in an autosomal dominant mutation of the ADNP gene on chromosome 20q13.13.

Identifier: DOID:0070058
Synonyms: ADNP-RELATED CONDITION; ADNP-RELATED DISORDERS; ADNP-RELATED MULTIPLE CONGENITAL ANOMALIES - INTELLECTUAL DISABILITY - AUTISM SPECTRUM DISORDER; ADNP-related syndromic intellectual disability-autism spectrum disorder; ADNP syndrome; autosomal dominant mental retardation 28
Parent terms: is a autosomal dominant intellectual developmental disorder
Evidence codes: IAGP association of genotype and phenotype; IEA electronic annotation

Associated genes (1):
- ADNP (activity dependent neuroprotector homeobox): implicated via orthology, IEA based on Adnp (Mmu) | implicated, IAGP
